CTCF (CCCTC-binding factor) (part 9 of 18)
Homo sapiens, GTRD 20.06

Method: at least one ChIP-seq meta-cluster of the factor in the promoter, -1000 to +100 bp from the transcription start site

Bound genes, continued:
ENSG00000260174, ENSG00000260186, ENSG00000260209, ENSG00000260213, ENSG00000260219, ENSG00000260232, ENSG00000260233, ENSG00000260234, ENSG00000260239, ENSG00000260247, ENSG00000260249, ENSG00000260255, ENSG00000260265, ENSG00000260269, ENSG00000260271, ENSG00000260272, ENSG00000260274, ENSG00000260275, ENSG00000260281, ENSG00000260282, ENSG00000260285, ENSG00000260302, ENSG00000260328, ENSG00000260338, ENSG00000260340,
ENSG00000260342, ENSG00000260345, ENSG00000260347, ENSG00000260350, ENSG00000260352, ENSG00000260357, ENSG00000260371, ENSG00000260375, ENSG00000260382, ENSG00000260404, ENSG00000260405, ENSG00000260410, ENSG00000260411, ENSG00000260413, ENSG00000260420, ENSG00000260430, ENSG00000260441, ENSG00000260443, ENSG00000260445, ENSG00000260450, ENSG00000260451, ENSG00000260455, ENSG00000260469, ENSG00000260475, ENSG00000260479,
ENSG00000260488, ENSG00000260490, ENSG00000260493, ENSG00000260498, ENSG00000260519, ENSG00000260526, ENSG00000260537, ENSG00000260545, ENSG00000260549, ENSG00000260564, ENSG00000260565, ENSG00000260571, ENSG00000260572, ENSG00000260576, ENSG00000260602, ENSG00000260608, ENSG00000260614, ENSG00000260618, ENSG00000260622, ENSG00000260624, ENSG00000260641, ENSG00000260650, ENSG00000260657, ENSG00000260658, ENSG00000260664,
ENSG00000260668, ENSG00000260669, ENSG00000260674, ENSG00000260678, ENSG00000260682, ENSG00000260685, ENSG00000260687, ENSG00000260688, ENSG00000260702, ENSG00000260706, ENSG00000260714, ENSG00000260726, ENSG00000260729, ENSG00000260735, ENSG00000260742, ENSG00000260747, ENSG00000260766, ENSG00000260774, ENSG00000260776, ENSG00000260778, ENSG00000260782, ENSG00000260795, ENSG00000260803, ENSG00000260806, ENSG00000260812,
ENSG00000260815, ENSG00000260818, ENSG00000260828, ENSG00000260836, ENSG00000260837, ENSG00000260851, ENSG00000260860, ENSG00000260861, ENSG00000260865, ENSG00000260874, ENSG00000260889, ENSG00000260892, ENSG00000260899, ENSG00000260905, ENSG00000260908, ENSG00000260909, ENSG00000260910, ENSG00000260923, ENSG00000260924, ENSG00000260927, ENSG00000260944, ENSG00000260971, ENSG00000260976, ENSG00000260984, ENSG00000260990,
ENSG00000260991, ENSG00000260992, ENSG00000261002, ENSG00000261007, ENSG00000261017, ENSG00000261029, ENSG00000261039, ENSG00000261045, ENSG00000261047, ENSG00000261054, ENSG00000261056, ENSG00000261057, ENSG00000261067, ENSG00000261071, ENSG00000261072, ENSG00000261077, ENSG00000261080, ENSG00000261084, ENSG00000261094, ENSG00000261102, ENSG00000261130, ENSG00000261147, ENSG00000261151, ENSG00000261190, ENSG00000261197,
ENSG00000261202, ENSG00000261208, ENSG00000261215, ENSG00000261220, ENSG00000261226, ENSG00000261227, ENSG00000261232, ENSG00000261234, ENSG00000261239, ENSG00000261242, ENSG00000261245, ENSG00000261263, ENSG00000261265, ENSG00000261268, ENSG00000261281, ENSG00000261295, ENSG00000261299, ENSG00000261303, ENSG00000261304, ENSG00000261313, ENSG00000261316, ENSG00000261317, ENSG00000261326, ENSG00000261332, ENSG00000261333,
ENSG00000261348, ENSG00000261349, ENSG00000261353, ENSG00000261356, ENSG00000261369, ENSG00000261395, ENSG00000261416, ENSG00000261420, ENSG00000261423, ENSG00000261424, ENSG00000261427, ENSG00000261429, ENSG00000261431, ENSG00000261437, ENSG00000261439, ENSG00000261442, ENSG00000261448, ENSG00000261457, ENSG00000261458, ENSG00000261459, ENSG00000261461, ENSG00000261471, ENSG00000261472, ENSG00000261485, ENSG00000261487,
ENSG00000261496, ENSG00000261514, ENSG00000261522, ENSG00000261548, ENSG00000261549, ENSG00000261553, ENSG00000261557, ENSG00000261559, ENSG00000261574, ENSG00000261575, ENSG00000261582, ENSG00000261595, ENSG00000261604, ENSG00000261606, ENSG00000261608, ENSG00000261612, ENSG00000261614, ENSG00000261635, ENSG00000261637, ENSG00000261645, ENSG00000261647, ENSG00000261672, ENSG00000261702, ENSG00000261708, ENSG00000261711,
ENSG00000261714, ENSG00000261717, ENSG00000261730, ENSG00000261732, ENSG00000261759, ENSG00000261761, ENSG00000261774, ENSG00000261776, ENSG00000261793, ENSG00000261800, ENSG00000261804, ENSG00000261821, ENSG00000261823, ENSG00000261831, ENSG00000261832, ENSG00000261848, ENSG00000261868, ENSG00000261882, ENSG00000261884, ENSG00000261886, ENSG00000261965, ENSG00000262001, ENSG00000262008, ENSG00000262067, ENSG00000262094,
ENSG00000262096, ENSG00000262097, ENSG00000262099, ENSG00000262133, ENSG00000262141, ENSG00000262147, ENSG00000262222, ENSG00000262235, ENSG00000262262, ENSG00000262294, ENSG00000262302, ENSG00000262304, ENSG00000262322, ENSG00000262352, ENSG00000262400, ENSG00000262402, ENSG00000262408, ENSG00000262420, ENSG00000262434, ENSG00000262445, ENSG00000262470, ENSG00000262471, ENSG00000262481, ENSG00000262492, ENSG00000262495,
ENSG00000262518, ENSG00000262539, ENSG00000262560, ENSG00000262561, ENSG00000262583, ENSG00000262587, ENSG00000262623, ENSG00000262633, ENSG00000262636, ENSG00000262651, ENSG00000262660, ENSG00000262670, ENSG00000262678, ENSG00000262681, ENSG00000262691, ENSG00000262703, ENSG00000262708, ENSG00000262728, ENSG00000262730, ENSG00000262759, ENSG00000262772, ENSG00000262777, ENSG00000262801, ENSG00000262818, ENSG00000262855,
ENSG00000262870, ENSG00000262879, ENSG00000262898, ENSG00000262903, ENSG00000262920, ENSG00000262950, ENSG00000262953, ENSG00000262959, ENSG00000262962, ENSG00000263013, ENSG00000263017, ENSG00000263020, ENSG00000263050, ENSG00000263063, ENSG00000263082, ENSG00000263096, ENSG00000263107, ENSG00000263125, ENSG00000263126, ENSG00000263146, ENSG00000263154, ENSG00000263179, ENSG00000263212, ENSG00000263219, ENSG00000263237,
ENSG00000263252, ENSG00000263293, ENSG00000263300, ENSG00000263307, ENSG00000263312, ENSG00000263326, ENSG00000263345, ENSG00000263366, ENSG00000263370, ENSG00000263396, ENSG00000263450, ENSG00000263453, ENSG00000263460, ENSG00000263482, ENSG00000263503, ENSG00000263505, ENSG00000263535, ENSG00000263551, ENSG00000263585, ENSG00000263604, ENSG00000263606, ENSG00000263620, ENSG00000263627, ENSG00000263709, ENSG00000263731,
ENSG00000263749, ENSG00000263787, ENSG00000263798, ENSG00000263809, ENSG00000263829, ENSG00000263862, ENSG00000263870, ENSG00000263873, ENSG00000263884, ENSG00000263917, ENSG00000263934, ENSG00000263958, ENSG00000263963, ENSG00000264000, ENSG00000264029, ENSG00000264031, ENSG00000264040, ENSG00000264057, ENSG00000264058, ENSG00000264066, ENSG00000264070, ENSG00000264093, ENSG00000264116, ENSG00000264138, ENSG00000264148,
ENSG00000264150, ENSG00000264179, ENSG00000264187, ENSG00000264189, ENSG00000264193, ENSG00000264216, ENSG00000264245, ENSG00000264246, ENSG00000264289, ENSG00000264300, ENSG00000264311, ENSG00000264315, ENSG00000264340, ENSG00000264341, ENSG00000264345, ENSG00000264373, ENSG00000264404, ENSG00000264431, ENSG00000264435, ENSG00000264443, ENSG00000264458, ENSG00000264488, ENSG00000264527, ENSG00000264538, ENSG00000264545,
ENSG00000264564, ENSG00000264575, ENSG00000264589, ENSG00000264630, ENSG00000264655, ENSG00000264659, ENSG00000264663, ENSG00000264668, ENSG00000264697, ENSG00000264699, ENSG00000264714, ENSG00000264772, ENSG00000264775, ENSG00000264813, ENSG00000264834, ENSG00000264845, ENSG00000264860, ENSG00000264881, ENSG00000264907, ENSG00000264914, ENSG00000264920, ENSG00000264943, ENSG00000264958, ENSG00000264970, ENSG00000265008,
ENSG00000265015, ENSG00000265028, ENSG00000265031, ENSG00000265041, ENSG00000265060, ENSG00000265061, ENSG00000265099, ENSG00000265118, ENSG00000265125, ENSG00000265126, ENSG00000265136, ENSG00000265168, ENSG00000265170, ENSG00000265179, ENSG00000265257, ENSG00000265261, ENSG00000265262, ENSG00000265293, ENSG00000265303, ENSG00000265313, ENSG00000265316, ENSG00000265342, ENSG00000265356, ENSG00000265401, ENSG00000265402,
ENSG00000265408, ENSG00000265415, ENSG00000265451, ENSG00000265453, ENSG00000265460, ENSG00000265469, ENSG00000265545, ENSG00000265574, ENSG00000265614, ENSG00000265690, ENSG00000265693, ENSG00000265735, ENSG00000265743, ENSG00000265750, ENSG00000265758, ENSG00000265794, ENSG00000265798, ENSG00000265799, ENSG00000265815, ENSG00000265818, ENSG00000265853, ENSG00000265863, ENSG00000265883, ENSG00000265888, ENSG00000265907,
ENSG00000265946, ENSG00000265982, ENSG00000266009, ENSG00000266013, ENSG00000266036, ENSG00000266050, ENSG00000266076, ENSG00000266079, ENSG00000266086, ENSG00000266101, ENSG00000266117, ENSG00000266120, ENSG00000266149, ENSG00000266153, ENSG00000266155, ENSG00000266181, ENSG00000266184, ENSG00000266188, ENSG00000266202, ENSG00000266208, ENSG00000266236, ENSG00000266256, ENSG00000266282, ENSG00000266283, ENSG00000266296,
ENSG00000266302, ENSG00000266304, ENSG00000266312, ENSG00000266364, ENSG00000266373, ENSG00000266397, ENSG00000266441, ENSG00000266445, ENSG00000266448, ENSG00000266470, ENSG00000266473, ENSG00000266486, ENSG00000266501, ENSG00000266520, ENSG00000266527, ENSG00000266535, ENSG00000266561, ENSG00000266575, ENSG00000266648, ENSG00000266673, ENSG00000266708, ENSG00000266718, ENSG00000266736, ENSG00000266794, ENSG00000266818,
ENSG00000266820, ENSG00000266824, ENSG00000266844, ENSG00000266858, ENSG00000266865, ENSG00000266885, ENSG00000266891, ENSG00000266899, ENSG00000266904, ENSG00000266905, ENSG00000266910, ENSG00000266913, ENSG00000266923, ENSG00000266929, ENSG00000266933, ENSG00000266943, ENSG00000266946, ENSG00000266950, ENSG00000266953, ENSG00000266955, ENSG00000266959, ENSG00000266960, ENSG00000266969, ENSG00000266978, ENSG00000266981,
ENSG00000266984, ENSG00000266988, ENSG00000266989, ENSG00000266994, ENSG00000266995, ENSG00000267001, ENSG00000267002, ENSG00000267014, ENSG00000267022, ENSG00000267036, ENSG00000267046, ENSG00000267047, ENSG00000267048, ENSG00000267059, ENSG00000267063, ENSG00000267082, ENSG00000267084, ENSG00000267088, ENSG00000267097, ENSG00000267101, ENSG00000267102, ENSG00000267110, ENSG00000267112, ENSG00000267113, ENSG00000267116,
ENSG00000267120, ENSG00000267121, ENSG00000267125, ENSG00000267140, ENSG00000267142, ENSG00000267144, ENSG00000267146, ENSG00000267147, ENSG00000267148, ENSG00000267150, ENSG00000267156, ENSG00000267157, ENSG00000267162, ENSG00000267168, ENSG00000267173, ENSG00000267174, ENSG00000267178, ENSG00000267179, ENSG00000267180, ENSG00000267185, ENSG00000267188, ENSG00000267191, ENSG00000267194, ENSG00000267203, ENSG00000267227,
ENSG00000267228, ENSG00000267239, ENSG00000267241, ENSG00000267245, ENSG00000267261, ENSG00000267264, ENSG00000267265, ENSG00000267268, ENSG00000267278, ENSG00000267280, ENSG00000267282, ENSG00000267287, ENSG00000267292, ENSG00000267299, ENSG00000267303, ENSG00000267312, ENSG00000267314, ENSG00000267318, ENSG00000267321, ENSG00000267322, ENSG00000267325, ENSG00000267333, ENSG00000267334, ENSG00000267335, ENSG00000267336,
ENSG00000267340, ENSG00000267348, ENSG00000267355, ENSG00000267359, ENSG00000267360, ENSG00000267370, ENSG00000267371, ENSG00000267375, ENSG00000267376, ENSG00000267383, ENSG00000267384, ENSG00000267385, ENSG00000267395, ENSG00000267396, ENSG00000267398, ENSG00000267400, ENSG00000267404, ENSG00000267409, ENSG00000267415, ENSG00000267416, ENSG00000267417, ENSG00000267422, ENSG00000267426, ENSG00000267432, ENSG00000267436,
ENSG00000267446, ENSG00000267452, ENSG00000267456, ENSG00000267471, ENSG00000267472, ENSG00000267475, ENSG00000267477, ENSG00000267480, ENSG00000267484, ENSG00000267490, ENSG00000267497, ENSG00000267500, ENSG00000267506, ENSG00000267507, ENSG00000267512, ENSG00000267517, ENSG00000267518, ENSG00000267519, ENSG00000267526, ENSG00000267530, ENSG00000267532, ENSG00000267533, ENSG00000267550, ENSG00000267552, ENSG00000267554,
ENSG00000267557, ENSG00000267559, ENSG00000267561, ENSG00000267570, ENSG00000267581, ENSG00000267582, ENSG00000267583, ENSG00000267587, ENSG00000267590, ENSG00000267591, ENSG00000267592, ENSG00000267594, ENSG00000267595, ENSG00000267597, ENSG00000267598, ENSG00000267599, ENSG00000267604, ENSG00000267618, ENSG00000267628, ENSG00000267640, ENSG00000267642, ENSG00000267648, ENSG00000267653, ENSG00000267654, ENSG00000267658,
ENSG00000267662, ENSG00000267676, ENSG00000267678, ENSG00000267681, ENSG00000267689, ENSG00000267691, ENSG00000267692, ENSG00000267693, ENSG00000267699, ENSG00000267712, ENSG00000267716, ENSG00000267717, ENSG00000267733, ENSG00000267736, ENSG00000267737, ENSG00000267740, ENSG00000267745, ENSG00000267750, ENSG00000267751, ENSG00000267760, ENSG00000267764, ENSG00000267767, ENSG00000267773, ENSG00000267778, ENSG00000267779,
ENSG00000267786, ENSG00000267794, ENSG00000267797, ENSG00000267799, ENSG00000267800, ENSG00000267827, ENSG00000267852, ENSG00000267858, ENSG00000267881, ENSG00000267905, ENSG00000267920, ENSG00000267924, ENSG00000267938, ENSG00000267952, ENSG00000267980, ENSG00000267986, ENSG00000267990, ENSG00000268015, ENSG00000268034, ENSG00000268049, ENSG00000268053, ENSG00000268061, ENSG00000268067, ENSG00000268070, ENSG00000268080,
ENSG00000268088, ENSG00000268100, ENSG00000268105, ENSG00000268107, ENSG00000268133, ENSG00000268140, ENSG00000268148, ENSG00000268153, ENSG00000268157, ENSG00000268163, ENSG00000268173, ENSG00000268186, ENSG00000268187, ENSG00000268193, ENSG00000268222, ENSG00000268230, ENSG00000268243, ENSG00000268266, ENSG00000268267, ENSG00000268272, ENSG00000268279, ENSG00000268295, ENSG00000268336, ENSG00000268357, ENSG00000268364,
ENSG00000268379, ENSG00000268400, ENSG00000268401, ENSG00000268412, ENSG00000268434, ENSG00000268461, ENSG00000268465, ENSG00000268473, ENSG00000268486, ENSG00000268510, ENSG00000268518, ENSG00000268543, ENSG00000268564, ENSG00000268575, ENSG00000268581, ENSG00000268582, ENSG00000268614, ENSG00000268643, ENSG00000268669, ENSG00000268685, ENSG00000268711, ENSG00000268714, ENSG00000268723, ENSG00000268729, ENSG00000268731,
ENSG00000268742, ENSG00000268744, ENSG00000268750, ENSG00000268751, ENSG00000268758, ENSG00000268784, ENSG00000268790, ENSG00000268797, ENSG00000268803, ENSG00000268804, ENSG00000268823, ENSG00000268849, ENSG00000268858, ENSG00000268864, ENSG00000268869, ENSG00000268870, ENSG00000268889, ENSG00000268892, ENSG00000268938, ENSG00000268957, ENSG00000268983, ENSG00000268991, ENSG00000268992, ENSG00000268995, ENSG00000268997,
ENSG00000269012, ENSG00000269014, ENSG00000269019, ENSG00000269026, ENSG00000269032, ENSG00000269035, ENSG00000269037, ENSG00000269038, ENSG00000269054, ENSG00000269069, ENSG00000269082, ENSG00000269095, ENSG00000269107, ENSG00000269110, ENSG00000269118, ENSG00000269130, ENSG00000269139, ENSG00000269145, ENSG00000269148, ENSG00000269151, ENSG00000269153, ENSG00000269154, ENSG00000269172, ENSG00000269179, ENSG00000269181,
ENSG00000269188, ENSG00000269242, ENSG00000269243, ENSG00000269274, ENSG00000269303, ENSG00000269304, ENSG00000269307, ENSG00000269352, ENSG00000269354, ENSG00000269373, ENSG00000269388, ENSG00000269403, ENSG00000269419, ENSG00000269458, ENSG00000269460, ENSG00000269469, ENSG00000269471, ENSG00000269473, ENSG00000269476, ENSG00000269495, ENSG00000269514, ENSG00000269516, ENSG00000269519, ENSG00000269533, ENSG00000269540,
ENSG00000269546, ENSG00000269547, ENSG00000269549, ENSG00000269565, ENSG00000269580, ENSG00000269584, ENSG00000269588, ENSG00000269590, ENSG00000269622, ENSG00000269646, ENSG00000269667, ENSG00000269678, ENSG00000269680, ENSG00000269681, ENSG00000269693, ENSG00000269711, ENSG00000269721, ENSG00000269737, ENSG00000269741, ENSG00000269749, ENSG00000269755, ENSG00000269761, ENSG00000269763, ENSG00000269776, ENSG00000269779,
ENSG00000269786, ENSG00000269787, ENSG00000269800, ENSG00000269806, ENSG00000269811, ENSG00000269837, ENSG00000269842, ENSG00000269848, ENSG00000269859, ENSG00000269896, ENSG00000269921, ENSG00000269939, ENSG00000269945, ENSG00000269954, ENSG00000269961, ENSG00000269966, ENSG00000269968, ENSG00000269981, ENSG00000269998, ENSG00000270008, ENSG00000270024, ENSG00000270069, ENSG00000270084, ENSG00000270098, ENSG00000270099,
ENSG00000270110, ENSG00000270111, ENSG00000270132, ENSG00000270136, ENSG00000270149, ENSG00000270160, ENSG00000270177, ENSG00000270188, ENSG00000270189, ENSG00000270192, ENSG00000270204, ENSG00000270223, ENSG00000270228, ENSG00000270234, ENSG00000270236, ENSG00000270244, ENSG00000270246, ENSG00000270252, ENSG00000270257, ENSG00000270259, ENSG00000270269, ENSG00000270273, ENSG00000270280, ENSG00000270281, ENSG00000270282,
ENSG00000270299, ENSG00000270308, ENSG00000270313, ENSG00000270316, ENSG00000270321, ENSG00000270322, ENSG00000270324, ENSG00000270330, ENSG00000270332, ENSG00000270335, ENSG00000270342, ENSG00000270343, ENSG00000270344, ENSG00000270347, ENSG00000270354, ENSG00000270371, ENSG00000270378, ENSG00000270381, ENSG00000270382, ENSG00000270385, ENSG00000270393, ENSG00000270400, ENSG00000270405, ENSG00000270409, ENSG00000270411,
ENSG00000270412, ENSG00000270419, ENSG00000270421, ENSG00000270422, ENSG00000270427, ENSG00000270433, ENSG00000270435, ENSG00000270440, ENSG00000270441, ENSG00000270449, ENSG00000270458, ENSG00000270469, ENSG00000270475, ENSG00000270484, ENSG00000270488, ENSG00000270491, ENSG00000270492, ENSG00000270494, ENSG00000270500, ENSG00000270503, ENSG00000270504, ENSG00000270506, ENSG00000270512, ENSG00000270513, ENSG00000270516,
ENSG00000270518, ENSG00000270532, ENSG00000270533, ENSG00000270549, ENSG00000270558, ENSG00000270560, ENSG00000270562, ENSG00000270570, ENSG00000270577, ENSG00000270578, ENSG00000270587, ENSG00000270588, ENSG00000270591, ENSG00000270593, ENSG00000270598, ENSG00000270604, ENSG00000270605, ENSG00000270607, ENSG00000270610, ENSG00000270611, ENSG00000270612, ENSG00000270614, ENSG00000270620, ENSG00000270623, ENSG00000270627,
ENSG00000270632, ENSG00000270634, ENSG00000270654, ENSG00000270655, ENSG00000270665, ENSG00000270666, ENSG00000270670, ENSG00000270672, ENSG00000270673, ENSG00000270681, ENSG00000270682, ENSG00000270685, ENSG00000270688, ENSG00000270689, ENSG00000270691, ENSG00000270702, ENSG00000270705, ENSG00000270706, ENSG00000270708, ENSG00000270709, ENSG00000270711, ENSG00000270712, ENSG00000270713, ENSG00000270714, ENSG00000270726,
ENSG00000270727, ENSG00000270728, ENSG00000270729, ENSG00000270754, ENSG00000270761, ENSG00000270764, ENSG00000270775, ENSG00000270778, ENSG00000270780, ENSG00000270782, ENSG00000270788, ENSG00000270790, ENSG00000270798, ENSG00000270799, ENSG00000270804, ENSG00000270812, ENSG00000270814, ENSG00000270830, ENSG00000270837, ENSG00000270839, ENSG00000270846, ENSG00000270849, ENSG00000270850, ENSG00000270856, ENSG00000270859,
ENSG00000270861, ENSG00000270865, ENSG00000270866, ENSG00000270868, ENSG00000270870, ENSG00000270874, ENSG00000270876, ENSG00000270889, ENSG00000270890, ENSG00000270896, ENSG00000270897, ENSG00000270902, ENSG00000270912, ENSG00000270914, ENSG00000270915, ENSG00000270917, ENSG00000270919, ENSG00000270929, ENSG00000270954, ENSG00000270957, ENSG00000270960, ENSG00000270966, ENSG00000270975, ENSG00000270976, ENSG00000270977,
ENSG00000270982, ENSG00000270992, ENSG00000270993, ENSG00000270996, ENSG00000270997, ENSG00000271002, ENSG00000271013, ENSG00000271022, ENSG00000271025, ENSG00000271028, ENSG00000271029, ENSG00000271040, ENSG00000271047, ENSG00000271048, ENSG00000271049, ENSG00000271056, ENSG00000271064, ENSG00000271071, ENSG00000271075, ENSG00000271086, ENSG00000271094, ENSG00000271099, ENSG00000271100, ENSG00000271101, ENSG00000271109,
ENSG00000271113, ENSG00000271118, ENSG00000271119, ENSG00000271128, ENSG00000271129, ENSG00000271134, ENSG00000271137, ENSG00000271138, ENSG00000271149, ENSG00000271150, ENSG00000271163, ENSG00000271175, ENSG00000271177, ENSG00000271180, ENSG00000271181, ENSG00000271187, ENSG00000271190, ENSG00000271192, ENSG00000271195, ENSG00000271196, ENSG00000271200, ENSG00000271205, ENSG00000271214, ENSG00000271216, ENSG00000271219,
ENSG00000271222, ENSG00000271232, ENSG00000271238, ENSG00000271240, ENSG00000271251, ENSG00000271253, ENSG00000271257, ENSG00000271264, ENSG00000271269, ENSG00000271272, ENSG00000271275, ENSG00000271278, ENSG00000271283, ENSG00000271284, ENSG00000271298, ENSG00000271299, ENSG00000271307, ENSG00000271309, ENSG00000271313, ENSG00000271315, ENSG00000271318, ENSG00000271335, ENSG00000271338, ENSG00000271340, ENSG00000271350,
ENSG00000271357, ENSG00000271361, ENSG00000271362, ENSG00000271365, ENSG00000271369, ENSG00000271377, ENSG00000271380, ENSG00000271385, ENSG00000271395, ENSG00000271397, ENSG00000271399, ENSG00000271400, ENSG00000271412, ENSG00000271414, ENSG00000271418, ENSG00000271423, ENSG00000271426, ENSG00000271428, ENSG00000271429, ENSG00000271430, ENSG00000271443, ENSG00000271462, ENSG00000271464, ENSG00000271466, ENSG00000271474,
ENSG00000271477, ENSG00000271482, ENSG00000271483, ENSG00000271484, ENSG00000271490, ENSG00000271495, ENSG00000271499, ENSG00000271500, ENSG00000271508, ENSG00000271509, ENSG00000271511, ENSG00000271519, ENSG00000271525, ENSG00000271526, ENSG00000271536, ENSG00000271537, ENSG00000271538, ENSG00000271544, ENSG00000271559, ENSG00000271569, ENSG00000271576, ENSG00000271581, ENSG00000271586, ENSG00000271587, ENSG00000271596,
ENSG00000271598, ENSG00000271600, ENSG00000271606, ENSG00000271609, ENSG00000271611, ENSG00000271612, ENSG00000271616, ENSG00000271629, ENSG00000271631, ENSG00000271654, ENSG00000271656, ENSG00000271662, ENSG00000271666, ENSG00000271667, ENSG00000271680, ENSG00000271697, ENSG00000271698, ENSG00000271701, ENSG00000271707, ENSG00000271711, ENSG00000271714, ENSG00000271727, ENSG00000271741, ENSG00000271749, ENSG00000271779,
ENSG00000271784, ENSG00000271793, ENSG00000271810, ENSG00000271849, ENSG00000271853, ENSG00000271855, ENSG00000271857, ENSG00000271874, ENSG00000271880, ENSG00000271888, ENSG00000271894, ENSG00000271918, ENSG00000271919, ENSG00000271938, ENSG00000271943, ENSG00000271949, ENSG00000271959, ENSG00000271970, ENSG00000271977, ENSG00000271980, ENSG00000271991, ENSG00000272002, ENSG00000272021, ENSG00000272053, ENSG00000272057,
ENSG00000272068, ENSG00000272078, ENSG00000272081, ENSG00000272086, ENSG00000272104, ENSG00000272135, ENSG00000272139, ENSG00000272145, ENSG00000272146, ENSG00000272154, ENSG00000272162, ENSG00000272164, ENSG00000272170, ENSG00000272172, ENSG00000272180, ENSG00000272192, ENSG00000272195, ENSG00000272205, ENSG00000272250, ENSG00000272259, ENSG00000272269, ENSG00000272273, ENSG00000272277, ENSG00000272281, ENSG00000272282,
ENSG00000272297, ENSG00000272298, ENSG00000272305, ENSG00000272319, ENSG00000272346, ENSG00000272356, ENSG00000272367, ENSG00000272374, ENSG00000272381, ENSG00000272383, ENSG00000272384, ENSG00000272387, ENSG00000272389, ENSG00000272407, ENSG00000272410, ENSG00000272438, ENSG00000272443, ENSG00000272446, ENSG00000272455, ENSG00000272459, ENSG00000272476, ENSG00000272502, ENSG00000272523, ENSG00000272524, ENSG00000272525,
ENSG00000272546, ENSG00000272556, ENSG00000272562, ENSG00000272617, ENSG00000272619, ENSG00000272639, ENSG00000272645, ENSG00000272647, ENSG00000272657, ENSG00000272660, ENSG00000272662, ENSG00000272663, ENSG00000272677, ENSG00000272679, ENSG00000272692, ENSG00000272693, ENSG00000272710, ENSG00000272714, ENSG00000272721, ENSG00000272724, ENSG00000272734, ENSG00000272741, ENSG00000272752, ENSG00000272762, ENSG00000272772,
ENSG00000272789, ENSG00000272801, ENSG00000272815, ENSG00000272822, ENSG00000272827, ENSG00000272834, ENSG00000272853, ENSG00000272869, ENSG00000272884, ENSG00000272888, ENSG00000272894, ENSG00000272896, ENSG00000272897, ENSG00000272911, ENSG00000272916, ENSG00000272917, ENSG00000272921, ENSG00000272927, ENSG00000272931, ENSG00000272933, ENSG00000272967, ENSG00000272969, ENSG00000272980, ENSG00000272981, ENSG00000272989,
ENSG00000272994, ENSG00000273004, ENSG00000273015, ENSG00000273018, ENSG00000273025, ENSG00000273046, ENSG00000273047, ENSG00000273049, ENSG00000273062, ENSG00000273066, ENSG00000273084, ENSG00000273088, ENSG00000273106, ENSG00000273112, ENSG00000273129, ENSG00000273137, ENSG00000273142, ENSG00000273151, ENSG00000273154, ENSG00000273155, ENSG00000273167, ENSG00000273179, ENSG00000273184, ENSG00000273189, ENSG00000273217,
ENSG00000273234, ENSG00000273244, ENSG00000273249, ENSG00000273252, ENSG00000273255, ENSG00000273257, ENSG00000273259, ENSG00000273265, ENSG00000273269, ENSG00000273270, ENSG00000273272, ENSG00000273291, ENSG00000273297, ENSG00000273299, ENSG00000273331, ENSG00000273340, ENSG00000273341, ENSG00000273345, ENSG00000273356, ENSG00000273360, ENSG00000273372, ENSG00000273373, ENSG00000273407, ENSG00000273432, ENSG00000273433,
ENSG00000273472, ENSG00000273485, ENSG00000273497, ENSG00000273512, ENSG00000273515, ENSG00000273536, ENSG00000273537, ENSG00000273541, ENSG00000273571, ENSG00000273586, ENSG00000273595, ENSG00000273596, ENSG00000273612, ENSG00000273618, ENSG00000273621, ENSG00000273623, ENSG00000273628, ENSG00000273634, ENSG00000273637, ENSG00000273654, ENSG00000273658, ENSG00000273674, ENSG00000273677, ENSG00000273704, ENSG00000273720,
ENSG00000273724, ENSG00000273734, ENSG00000273750, ENSG00000273767, ENSG00000273782, ENSG00000273784, ENSG00000273796, ENSG00000273800, ENSG00000273812, ENSG00000273844, ENSG00000273860, ENSG00000273876, ENSG00000273903, ENSG00000273904, ENSG00000273908, ENSG00000273942, ENSG00000273948, ENSG00000273961, ENSG00000273988, ENSG00000273998, ENSG00000274020, ENSG00000274024, ENSG00000274064, ENSG00000274075, ENSG00000274086,
ENSG00000274099, ENSG00000274114, ENSG00000274116, ENSG00000274121, ENSG00000274150, ENSG00000274154, ENSG00000274167, ENSG00000274173, ENSG00000274197, ENSG00000274212, ENSG00000274214, ENSG00000274225, ENSG00000274235, ENSG00000274245, ENSG00000274256, ENSG00000274259, ENSG00000274269, ENSG00000274293, ENSG00000274299, ENSG00000274310, ENSG00000274316, ENSG00000274317, ENSG00000274322, ENSG00000274326, ENSG00000274328,
ENSG00000274342, ENSG00000274353, ENSG00000274356, ENSG00000274378, ENSG00000274381, ENSG00000274396, ENSG00000274397, ENSG00000274409, ENSG00000274430, ENSG00000274446, ENSG00000274468, ENSG00000274471, ENSG00000274481, ENSG00000274491, ENSG00000274500, ENSG00000274502, ENSG00000274520, ENSG00000274541, ENSG00000274547, ENSG00000274551, ENSG00000274562, ENSG00000274579, ENSG00000274594, ENSG00000274601, ENSG00000274605
